Endothelial Cell, eye
Homo sapiens, Human Reference Atlas ASCT+B tables

Located in: vasculature
Organ: eye

Gene markers (3):
CLDN5, COL4A1, IGFBP7
